Organism: Candida dubliniensis CD36
Source: Gene Ontology annotations
Aspect: biological process
Evidence codes: IEA electronic annotation

Genes annotated directly (1):
- TPD3 (protein phosphatase 2A structural subunit): acts upstream of or within, IEA

Further genes annotated to more specific terms (6):
- KIN2 (serine/threonine protein kinase)
- CD36_34770 (uncharacterized protein)
- SLA2 (Sla2p)
- KAR3 (Kar3p)
- RHO2 (Rho family GTPase)
- CD36_32810 (uncharacterized protein)

GO term: establishment or maintenance of cytoskeleton polarity
Any cellular process that results in the specification, formation or maintenance of polarized cytoskeletal structures.
Identifier: GO:0030952
Parent terms: is a cytoskeleton organization; is a establishment or maintenance of cell polarity
Child terms with annotated genes: establishment or maintenance of actin cytoskeleton polarity (4); establishment or maintenance of microtubule cytoskeleton polarity (2)
